Organism: Bos taurus
Source: Gene Ontology annotations
Aspect: biological process
Evidence codes: IEA electronic annotation; ISS sequence or structural similarity

Genes annotated directly (4):
- CHP1 (calcineurin like EF-hand protein 1): involved in, ISS
- RAB11B (RAB11B, member RAS oncogene family): involved in, ISS; IEA
- SLC9A1 (solute carrier family 9 member A1): involved in, ISS; IEA
- GPR68 (G protein-coupled receptor 68): involved in, ISS

Genes annotated directly: involved in, IEA (8):
KCNK9, GPR4, SCNN1B, GNAQ, KCNK4, TRPV1, SCNN1A, KCNK3

GO term: cellular response to acidic pH
Any process that results in a change in state or activity of a cell (in terms of movement, secretion, enzyme production, gene expression, etc.) as a result of a pH stimulus with pH < 7. pH is a measure of the acidity or basicity of an aqueous solution.
Identifier: GO:0071468
Parent terms: is a response to acidic pH; is a cellular response to pH
